GO term: poly(A) RNA polymerase activity
Species: Danio rerio
Database: Gene Ontology annotations
Description: Catalysis of the reaction: ATP + RNA(n) = diphosphate + RNA(n)-3'-adenine ribonucleotide. The primer may be an RNA or DNA fragment, or oligo(A) bearing a 3'-OH terminal group.
Identifier: GO:1990817
Synonyms: polynucleotide adenylyltransferase activity; RNA adenylating enzyme; RNA adenyltransferase activity; RNA adenylyltransferase activity
Parent terms: is a adenylyltransferase activity
Aspect: molecular function
Evidence codes: IBA biological aspect of ancestor; IEA electronic annotation; ISS sequence or structural similarity

Genes annotated directly (4):
- tent2 (terminal nucleotidyltransferase 2): enables, IEA; ISS; IBA
- tent4a (terminal nucleotidyltransferase 4A): enables, IEA
- tent5c (terminal nucleotidyltransferase 5C): enables, IEA; ISS; IBA
- tut1 (terminal uridylyl transferase 1, U6 snRNA-specific): enables, IEA; ISS

Genes annotated directly: enables, IEA; IBA (4):
- papola (poly(A) polymerase alpha)
- tent5d (terminal nucleotidyltransferase 5D)
- tent4b (terminal nucleotidyltransferase 4B)
- tent5aa (terminal nucleotidyltransferase 5Aa)
